Organism: Drosophila melanogaster
Source: TFLink, small- and large-scale evidence

Targets (71):
- brwl (brickwall)
- CG10347 (uncharacterized protein)
- CG11857 (uncharacterized protein)
- CG13390 (uncharacterized protein)
- CG13390-RA
- CG13921 (uncharacterized protein)
- CG13921-RC
- CG15646 (uncharacterized protein)
- CG15646-RA
- CG15771 (uncharacterized protein)
- CG1602 (uncharacterized protein)
- CG16971
- CG17294 (uncharacterized protein)
- CG1888 (uncharacterized protein)
- CG34126 (uncharacterized protein)
- CG34126-RB
- CG34417 (uncharacterized protein)
- CG3788 (uncharacterized protein)
- CG4440 (uncharacterized protein)
- CG5611 (uncharacterized protein)
- CG5828 (uncharacterized protein)
- CG8079 (uncharacterized protein)
- CG8892 (uncharacterized protein)
- CG9399 (uncharacterized protein)
- Chro (Chromator)
- CIA30 (Complex I intermediate-associated protein, 30 kDa)
- Dp1 (Dodeca-satellite-binding protein 1)
- E(spl)m2-BFM (Enhancer of split m2, Bearded family member)
- eIF2Bbeta (eukaryotic translation initiation factor 2B subunit beta)
- EMC6 (ER membrane protein complex subunit 6)
- Fkbp14 (FK506-binding protein 14)
- for (foraging)
- Gapdh2 (Glyceraldehyde 3 phosphate dehydrogenase 2)
- gb (genderblind)
- GstE13 (Glutathione S transferase E13)
- HmgZ (HMG protein Z)
- Hr96 (Hormone receptor-like in 96)
- imd (immune deficiency)
- l(2)k01209 (lethal (2) k01209)
- lama (lamina ancestor)
- lin-52 (lin-52)
- LPCAT (Lysophosphatidylcholine acyltransferase)
- LRP1 (LDL receptor protein 1)
- Mon1 (Monensin sensitivity 1)
- Mppe (Metallophosphoesterase)
- mRpL4 (mitochondrial ribosomal protein L4)
- mRpL41 (mitochondrial ribosomal protein L41)
- mRpS2 (mitochondrial ribosomal protein S2)
- Mtl (Mig-2-like)
- nac (neuronally altered carbohydrate)
- nebu (nebulosa)
- osp (outspread)
- Patsas (patsas)
- pds5 (precocious dissociation of sisters 5)
- ph-p (polyhomeotic proximal)
- PIG-G (Phosphatidylinositol glycan anchor biosynthesis class G)
- pigs (pickled eggs)
- ptc (patched)
- pyx (pyrexia)
- RhoGEF4 (Rho guanine nucleotide exchange factor 4)
- Rint1 (RAD50 interactor 1)
- RluA-1 (RluA pseudouridine synthase 1)
- Shc (SHC-adaptor protein)
- Sk2 (Sphingosine kinase 2)
- Smyd4-3 (SET and MYND domain containing, class 4, member 3)
- Src64B (Src oncogene at 64B)
- Ssl1 (Suppressor of stem-loop mutation)
- ThrRS (Threonyl-tRNA synthetase)
- Tina-1 (Troponin C-akin-1)
- Ugalt (UDP-galactose transporter)
- wech (wech)

Transcription factor: CG17822 (uncharacterized protein)
